utilization of nitrogen source: decreased (glutamine)
Candida albicans SC5314, Candida Genome Database phenotype annotations

Parent terms: is a utilization of nitrogen source: decreased

Genes whose perturbation gives this phenotype (1):
- GLN3 (nitrogen-responsive transcriptional regulator): null, homozygous diploid, classical genetics PMID:17950010
